GO term: neurotrophin TRK receptor signaling pathway
Species: Bos taurus
Database: Gene Ontology annotations
Description: The series of molecular signals initiated by neurotrophin binding to its receptor on the surface of a target cell where the receptor possesses tyrosine kinase activity, and ending with the regulation of a downstream cellular process, e.g. transcription.
Identifier: GO:0048011
Synonyms: tropomyosin-receptor-kinase signaling
Parent terms: is a cell surface receptor protein tyrosine kinase signaling pathway; is a neurotrophin signaling pathway
Aspect: biological process
Evidence codes: IBA biological aspect of ancestor; IEA electronic annotation; ISS sequence or structural similarity

Genes annotated directly (5):
- ZFYVE27 (zinc finger FYVE-type containing 27): involved in, ISS; IBA
- HAP1 (huntingtin associated protein 1): involved in, IBA
- AKT1S1 (AKT1 substrate 1): involved in, IEA
- DDIT4 (DNA damage inducible transcript 4): involved in, ISS
- NTRK1 (neurotrophic receptor tyrosine kinase 1): involved in, IEA
